Mature hepatocyte, Liver
Mus musculus, CellMarker 2.0

Papers: Single-Cell Analysis of the Liver Epithelium Reveals Dynamic Heterogeneity and an Essential Role for YAP in Homeostasis and Regeneration. Cell stem cell 2019 (PMID 31080134)
Tissue: Liver
Condition: normal

Marker genes (3):
- Alb (albumin): experiment (PMID 31080134)
- Apoc1 (apolipoprotein C-I): experiment (PMID 31080134)
- Ttr (transthyretin): experiment (PMID 31080134)
